Organism: Rattus norvegicus
Source: Gene Ontology annotations
Aspect: molecular function
Evidence codes: IBA biological aspect of ancestor; IDA direct assay; ISO sequence orthology

Genes annotated directly (2):
- Nherf1 (NHERF family PDZ scaffold protein 1): enables, ISO
- Dnajc14 (DnaJ heat shock protein family (Hsp40) member C14): enables, IDA PMID:11331877; IBA

Further genes annotated to more specific terms (24):
Agtr1a, Arrb2, Atp1a3, Cav2, Clic6, Dlg4, Dnm1, Dnm2, Drd1, Drd3, Gna12, Gna13, Gnai1, Gnas, Grin2b, Grk3, Nsf, Palm, Ppp1r1b, Ppp1r9b, Ptger1, Ptpn11, Snx5, Vps35

GO term: dopamine receptor binding
Binding to a dopamine receptor.
Identifier: GO:0050780
Parent terms: is a G protein-coupled receptor binding
Child terms with annotated genes: D1 dopamine receptor binding (14); D2 dopamine receptor binding (7); D3 dopamine receptor binding (4); D4 dopamine receptor binding (2); D5 dopamine receptor binding (3)
